Organism: Schizosaccharomyces pombe
Source: Gene Ontology annotations
Aspect: biological process
Evidence codes: IBA biological aspect of ancestor; IEA electronic annotation

Genes annotated directly (3):
- hsp16 (heat shock protein Hsp16): involved in, IBA
- ctt1 (catalase A): involved in, IBA
- mak2 (phosphorelay sensor kinase Mak2): involved in, IEA

Further genes annotated to more specific terms (5):
- bcp1 (thioredoxin peroxidase)
- but1 (thioredoxin family protein But1)
- gpx1 (H2O2 scavenger glutathione peroxidase Gpx1)
- tpx1 (thioredoxin peroxidase Tpx1)
- trx1 (thioredoxin Trx1)

GO term: response to hydrogen peroxide
Any process that results in a change in state or activity of a cell or an organism (in terms of movement, secretion, enzyme production, gene expression, etc.) as a result of a hydrogen peroxide (H2O2) stimulus.
Identifier: GO:0042542
Parent terms: is a response to reactive oxygen species
Child terms with annotated genes: detoxification of hydrogen peroxide (6); cellular response to hydrogen peroxide (6)
